Disease: Floating-Harbor syndrome
Species: Mus musculus
Database: Alliance of Genome Resources disease annotations
Description: A syndrome characterized by growth retardation, proportionate short stature, delayed bone age, delayed speech development and facial features including triangular shape, deep-set eyes, long eyelashes, bulbous nose, wide columella, short philtrum, and thin lips that has material basis in heterozygous mutation in the SRCAP gene on chromosome 16p11.2.
Identifier: DOID:0111358
Synonyms: FLHS; Leisti-Hollander-Rimoin syndrome; Pelletier-Leisti syndrome
Parent terms: is a autosomal dominant disease; is a ventricular septal defect; is a syndrome; is a Growth Disorders; is a Multiple Abnormalities; is a Craniofacial Abnormalities
Evidence codes: IEA electronic annotation

Associated genes (1):
- Srcap (Snf2-related CREBBP activator protein): implicated via orthology, IEA based on SRCAP (Hsa)
